Organism: Arabidopsis thaliana
Source: Gene Ontology annotations
Aspect: molecular function
Evidence codes: IBA biological aspect of ancestor; IDA direct assay; IEA electronic annotation; IMP mutant phenotype

Genes annotated directly (6):
- RACK1B_AT (receptor for activated C kinase 1B): enables, IEA
- AT5G20220 (zinc knuckle (CCHC-type) family protein): enables, IBA
- ATARCA (Transducin/WD40 repeat-like superfamily protein): enables, IEA
- SGS3 (XS domain-containing protein / XS zinc finger domain-containing protein-like protein): enables, IDA (part of miRNA-mediated gene silencing by inhibition of translation) PMID:34192539
- LARP1a (LA RNA-binding protein): enables, IMP PMID:33054972
- RACK1C_AT (receptor for activated C kinase 1C): enables, IEA

Further genes annotated to more specific terms (6):
- AT3G46610 (Pentatricopeptide repeat (PPR-like) superfamily protein)
- AT3G58110 (uncharacterized protein)
- ILP1
- EIF3E
- AT5G42950 (GYF domain-containing protein)
- SVP (K-box region and MADS-box transcription factor family protein)

GO term: translation regulator activity
Any molecular function involved in the regulation of initiation, activation, perpetuation, repression or termination of polypeptide synthesis at the ribosome.
Identifier: GO:0045182
Parent terms: is a molecular_function
Child terms with annotated genes: translation activator activity (1); translation repressor activity (5)
